FAM90A1 (Homo sapiens): relations recorded in curated interaction databases

FAM90A1 interacts with AARS2 (IntAct) [PMID 35016035]; ABI2 (IntAct/BioGRID) [PMID 32296183]; ACTN3 (IntAct/BioGRID) [PMID 32296183]; AKAP9 (IntAct/BioGRID) [PMID 32296183]; ALDH1L1 (IntAct) [PMID 35016035]; AMOTL2 (IntAct/BioGRID) [PMID 32296183]; ANKRD23 (IntAct/BioGRID) [PMID 32296183]; ANKRD29 (IntAct/BioGRID) [PMID 32296183]; AP2M1 (IntAct/BioGRID) [PMID 32296183]; APEH (IntAct) [PMID 35016035]; APP (BioGRID) [PMID 21832049]; ARHGEF9 (IntAct/BioGRID) [PMID 32296183]; ARRDC3 (IntAct/BioGRID) [PMID 32296183]; BANP (IntAct/BioGRID) [PMID 25416956, 32296183]; BCAR1 (IntAct/BioGRID) [PMID 32296183]; BEGAIN (IntAct/BioGRID) [PMID 32296183]; BLZF1 (IntAct/BioGRID) [PMID 32296183]; BRD2 (IntAct/BioGRID) [PMID 26186194, 28514442, 33961781, 35016035]; BRD3 (IntAct/BioGRID) [PMID 26186194, 28514442, 33961781, 35016035]; BRD4 (IntAct/BioGRID) [PMID 26186194, 28514442, 33961781, 35016035]; C9orf72 (IntAct) [PMID 35016035]; CADPS (BioGRID) [PMID 32296183]; CALCOCO2 (IntAct/BioGRID) [PMID 21516116, 25416956, 32296183]; CARD9 (IntAct/BioGRID) [PMID 32296183]; CCDC13 (IntAct/BioGRID) [PMID 32296183].
FAM90A1 interacts with CCDC136 (IntAct) [PMID 30886144]; CCDC57 (IntAct/BioGRID) [PMID 25416956, 32296183]; CCN3 (IntAct/BioGRID) [PMID 32296183]; CCNC (IntAct/BioGRID) [PMID 32296183]; CCNL2 (IntAct/BioGRID) [PMID 32296183]; CDR2 (IntAct/BioGRID) [PMID 32296183]; CEP55 (IntAct/BioGRID) [PMID 25416956, 32296183]; CEP70 (IntAct/BioGRID) [PMID 30886144, 32296183]; CEP72 (IntAct/BioGRID) [PMID 25416956]; CEP76 (IntAct/BioGRID) [PMID 23443559, 25416956, 32296183]; CHRDL2 (IntAct/BioGRID) [PMID 32296183]; COG6 (IntAct/BioGRID) [PMID 27107012, 32296183]; CSNK2A2 (IntAct) [PMID 35016035]; CYSRT1 (IntAct/BioGRID) [PMID 32296183]; DTX3 (IntAct/BioGRID) [PMID 32296183]; DVL2 (IntAct/BioGRID) [PMID 27107012]; DVL3 (IntAct/BioGRID) [PMID 32296183]; EFEMP2 (IntAct/BioGRID) [PMID 32296183]; ENKD1 (IntAct/BioGRID) [PMID 32296183]; EXOSC8 (IntAct/BioGRID) [PMID 25416956, 32296183]; FAM228A (IntAct/BioGRID) [PMID 32296183]; FAM90A26 (IntAct/BioGRID) [PMID 26186194, 28514442, 33961781]; FAM90A5 (IntAct/BioGRID) [PMID 26186194, 28514442, 33961781]; FHL3 (IntAct/BioGRID) [PMID 25416956, 31515488, 32296183]; FLACC1 (IntAct/BioGRID) [PMID 32296183].
FAM90A1 interacts with FLNA (IntAct/BioGRID) [PMID 26186194, 28514442, 33961781]; FLOT1 (IntAct/BioGRID) [PMID 32296183]; FOSB (IntAct/BioGRID) [PMID 32296183]; FSD2 (IntAct/BioGRID) [PMID 25416956, 32296183]; FXR1 (IntAct/BioGRID) [PMID 32296183]; FXR2 (IntAct/BioGRID) [PMID 25416956]; FYN (IntAct/BioGRID) [PMID 32296183]; GABPB1 (IntAct/BioGRID) [PMID 25416956]; GCSAML (IntAct/BioGRID) [PMID 32296183]; GNPTAB (IntAct/BioGRID) [PMID 25416956]; GOLGA2 (IntAct/BioGRID) [PMID 25416956, 27107012, 32296183]; GOPC (IntAct/BioGRID) [PMID 25416956]; GPRASP3 (IntAct/BioGRID) [PMID 32296183]; GPSM1 (IntAct/BioGRID) [PMID 32296183]; GRIPAP1 (IntAct/BioGRID) [PMID 32296183]; H1-10 (IntAct) [PMID 35016035]; HAND2 (IntAct/BioGRID) [PMID 32296183]; HBS1L (IntAct) [PMID 35016035]; HMBOX1 (IntAct/BioGRID) [PMID 32296183]; HOMER3 (IntAct/BioGRID) [PMID 32296183]; HOMEZ (BioGRID) [PMID 32296183]; HOOK2 (IntAct/BioGRID) [PMID 32296183]; HSF2BP (IntAct/BioGRID) [PMID 32296183]; ISY1 (IntAct/BioGRID) [PMID 32296183]; KANK2 (IntAct/BioGRID) [PMID 32296183].
FAM90A1 interacts with KASH5 (IntAct/BioGRID) [PMID 25416956]; KDM5B (IntAct/BioGRID) [PMID 26186194, 28514442, 33961781]; KIFBP (IntAct) [PMID 35016035]; KIFC3 (IntAct/BioGRID) [PMID 32296183]; KLHL12 (IntAct/BioGRID) [PMID 32296183]; KPNA3 (IntAct/BioGRID) [PMID 32296183, 35016035]; KPNA4 (IntAct) [PMID 35016035]; KPNA6 (IntAct/BioGRID) [PMID 32296183]; KRT31 (IntAct/BioGRID) [PMID 25416956, 32296183]; KRT34 (IntAct/BioGRID) [PMID 32296183]; KRT38 (IntAct/BioGRID) [PMID 25416956]; KRT40 (IntAct/BioGRID) [PMID 25416956, 32296183]; KRTAP1-1 (IntAct/BioGRID) [PMID 32296183]; KRTAP10-8 (IntAct/BioGRID) [PMID 32296183]; LDOC1 (IntAct/BioGRID) [PMID 25416956, 32296183]; LHX6 (IntAct/BioGRID) [PMID 32296183]; LIMS1 (IntAct/BioGRID) [PMID 32296183]; LMO2 (IntAct/BioGRID) [PMID 32296183]; LNX1 (IntAct/BioGRID) [PMID 32296183]; LRP2BP (IntAct/BioGRID) [PMID 32296183]; LRRK2 (IntAct/BioGRID) [PMID 29513927]; LZTS1 (IntAct/BioGRID) [PMID 32296183]; LZTS2 (IntAct/BioGRID) [PMID 32296183]; MAD1L1 (IntAct/BioGRID) [PMID 32296183]; MCTS1 (IntAct) [PMID 35016035].
FAM90A1 interacts with MDFI (IntAct/BioGRID) [PMID 32296183]; MEIS3 (IntAct/BioGRID) [PMID 32296183]; MID2 (IntAct/BioGRID) [PMID 25416956, 32296183]; MIPOL1 (IntAct/BioGRID) [PMID 32296183]; MLH1 (IntAct/BioGRID) [PMID 32296183]; MORN3 (IntAct/BioGRID) [PMID 32296183]; MSS51 (IntAct/BioGRID) [PMID 32296183]; MTMR14 (IntAct/BioGRID) [PMID 26186194, 28514442, 33961781]; MTUS2 (IntAct/BioGRID) [PMID 25416956, 32296183]; MYOG (IntAct/BioGRID) [PMID 32296183]; NBPF19 (BioGRID) [PMID 32296183]; NDUFB7 (IntAct/BioGRID) [PMID 32296183]; NOTCH2NLA (BioGRID) [PMID 32296183]; NOTCH2NLC (IntAct) [PMID 32296183]; NPM1 (IntAct) [PMID 35016035]; NUDT21 (IntAct/BioGRID) [PMID 32296183]; OVOL1 (IntAct/BioGRID) [PMID 32296183]; PBX1 (IntAct/BioGRID) [PMID 32296183]; PBX2 (IntAct/BioGRID) [PMID 32296183]; PDLIM7 (IntAct/BioGRID) [PMID 32296183]; PFDN5 (IntAct/BioGRID) [PMID 32296183]; PICK1 (IntAct/BioGRID) [PMID 32296183]; PIH1D1 (IntAct/BioGRID) [PMID 32296183]; PIP4K2A (IntAct) [PMID 35016035]; PLAGL2 (IntAct/BioGRID) [PMID 32296183].
FAM90A1 interacts with POF1B (IntAct/BioGRID) [PMID 32296183]; PPARA (BioGRID) [PMID 32296183]; PPP1R13B (IntAct/BioGRID) [PMID 32296183]; PRDM6 (IntAct/BioGRID) [PMID 32296183]; PRKAR1B (IntAct/BioGRID) [PMID 32296183]; PRR23B (IntAct/BioGRID) [PMID 32296183]; PSMD4 (IntAct) [PMID 35016035]; PSME3 (IntAct/BioGRID) [PMID 27107012]; PSTPIP1 (IntAct/BioGRID) [PMID 25416956, 32296183]; RAB11FIP2 (IntAct/BioGRID) [PMID 32296183]; RABEP1 (IntAct/BioGRID) [PMID 32296183]; RBM48 (IntAct/BioGRID) [PMID 32296183]; REL (IntAct/BioGRID) [PMID 32296183]; RFPL4A (IntAct/BioGRID) [PMID 26186194, 28514442, 33961781]; RFPL4B (IntAct/BioGRID) [PMID 26186194, 28514442, 33961781]; RHOH (IntAct/BioGRID) [PMID 32296183]; RINT1 (IntAct/BioGRID) [PMID 25416956]; ROPN1 (IntAct/BioGRID) [PMID 32296183]; RPL10A (IntAct) [PMID 35016035]; RPL13 (IntAct) [PMID 35016035]; RPL13A (IntAct) [PMID 35016035]; RPL15 (IntAct) [PMID 35016035]; RPL18 (IntAct) [PMID 35016035]; RPL27 (IntAct) [PMID 35016035]; RPL27A (IntAct) [PMID 35016035].
FAM90A1 interacts with RPL28 (IntAct) [PMID 35016035]; RPL3 (IntAct) [PMID 35016035]; RPL4 (IntAct) [PMID 35016035]; RPL6 (IntAct) [PMID 35016035]; RPL7 (IntAct) [PMID 35016035]; RPL7A (IntAct) [PMID 35016035]; RPL8 (IntAct) [PMID 35016035]; RPRD1A (IntAct/BioGRID) [PMID 32296183]; RPS3A (IntAct) [PMID 35016035]; SH2B2 (IntAct/BioGRID) [PMID 32296183]; SIAH1 (IntAct/BioGRID) [PMID 25416956]; SMAD3 (IntAct/BioGRID) [PMID 32296183]; SMARCB1 (IntAct/BioGRID) [PMID 32296183]; SMCR8 (IntAct) [PMID 35016035]; SNW1 (IntAct/BioGRID) [PMID 32296183]; SNX1 (IntAct/BioGRID) [PMID 26186194, 28514442, 33961781]; SNX2 (BioGRID) [PMID 26186194]; SNX5 (BioGRID) [PMID 26186194, 33961781]; SNX9 (IntAct) [PMID 35016035]; SPRED1 (IntAct/BioGRID) [PMID 32296183]; SRPK2 (IntAct/BioGRID) [PMID 23602568]; STAC3 (IntAct/BioGRID) [PMID 25416956, 32296183]; STMN2 (IntAct/BioGRID) [PMID 32296183]; STX11 (IntAct/BioGRID) [PMID 25416956]; SUFU (IntAct/BioGRID) [PMID 26186194, 28514442, 33961781, 35016035].
FAM90A1 interacts with TAX1BP1 (IntAct/BioGRID) [PMID 32296183]; TEPSIN (IntAct/BioGRID) [PMID 32296183]; TFIP11 (IntAct/BioGRID) [PMID 30886144, 32296183]; TLE5 (IntAct/BioGRID) [PMID 32296183]; TMCC2 (IntAct/BioGRID) [PMID 25416956]; TRAF2 (IntAct/BioGRID) [PMID 25416956, 32296183]; TRAF4 (IntAct/BioGRID) [PMID 21516116]; TRIB3 (IntAct/BioGRID) [PMID 32296183]; TRIM23 (IntAct/BioGRID) [PMID 25416956, 32296183]; TRIM27 (IntAct/BioGRID) [PMID 32296183]; TRIM42 (IntAct/BioGRID) [PMID 32296183]; TRIM54 (IntAct/BioGRID) [PMID 32296183]; TRIM55 (BioGRID) [PMID 31391242]; TRIM69 (IntAct/BioGRID) [PMID 32296183]; TRIM9 (IntAct/BioGRID) [PMID 32296183]; TRIML2 (IntAct/BioGRID) [PMID 32296183]; VRTN (IntAct/BioGRID) [PMID 32296183]; VWC2 (IntAct/BioGRID) [PMID 32296183]; WRAP73 (BioGRID) [PMID 26186194]; ZBTB14 (IntAct/BioGRID) [PMID 25416956]; ZBTB16 (IntAct/BioGRID) [PMID 32296183]; ZBTB7B (IntAct/BioGRID) [PMID 32296183]; ZBTB8A (IntAct/BioGRID) [PMID 32296183]; ZC2HC1C (IntAct/BioGRID) [PMID 32296183]; ZMYND12 (IntAct/BioGRID) [PMID 32296183].
FAM90A1 interacts with ZNF143 (IntAct/BioGRID) [PMID 32296183]; ZNF212 (IntAct/BioGRID) [PMID 25416956, 31515488, 32296183]; ZNF343 (IntAct/BioGRID) [PMID 32296183]; ZNF526 (IntAct/BioGRID) [PMID 32296183]; ZNF581 (IntAct/BioGRID) [PMID 32296183]; ZNF655 (IntAct/BioGRID) [PMID 32296183]; ZNF688 (IntAct/BioGRID) [PMID 32296183]; ZNF76 (IntAct/BioGRID) [PMID 32296183]; ZNF785 (BioGRID) [PMID 32296183]; ZWINT (IntAct/BioGRID) [PMID 32296183].